Disease: chronic progressive external ophthalmoplegia
Species: Caenorhabditis elegans
Database: Alliance of Genome Resources disease annotations
Description: A mitochondrial myopathy characterized by weakness of extraocular muscles, usually evident from bilateral ptosis and/or ophthalmoplegia, that has material basis in mitochondrial DNA deletions.
Identifier: DOID:12558
Synonyms: CPEO; Graefe's disease; Graefe disease; Mitochondrial Ocular Myopathy; ocular muscular dystrophy; Ocular Myopathy of Von Graefe Fuchs
Parent terms: is a ophthalmoplegia; is a mitochondrial myopathy
Child terms with annotated genes: autosomal dominant progressive external ophthalmoplegia with mitochondrial DNA deletions 2 (6); autosomal dominant progressive external ophthalmoplegia with mitochondrial DNA deletions 5 (2); autosomal dominant progressive external ophthalmoplegia with mitochondrial DNA deletions 6 (1); autosomal dominant progressive external ophthalmoplegia with mitochondrial DNA deletions 3 (1); autosomal dominant progressive external ophthalmoplegia 1 (1); autosomal dominant progressive external ophthalmoplegia with mitochondrial DNA deletions 4 (2); Kearns-Sayre syndrome (1); Progressive External Ophthalmoplegia with Mitochondrial DNA Deletions, Autosomal Recessive (4)
Evidence codes: IEA electronic annotation

Associated genes (6):
- ant-1.1 (ADP/ATP translocase): implicated via orthology, IEA based on SLC25A4 (Hsa)
- ant-1.2 (ADP/ATP translocase): implicated via orthology, IEA based on SLC25A4 (Hsa)
- ant-1.3 (ADP/ATP translocase): implicated via orthology, IEA based on SLC25A4 (Hsa)
- twnk-1 (SF4 helicase domain-containing protein): implicated via orthology, IEA based on TWNK (Hsa)
- ant-1.4 (ADP/ATP translocase): implicated via orthology, IEA based on SLC25A4 (Hsa)
- polg-1 (DNA-directed DNA polymerase): implicated via orthology, IEA based on MIP1 (Sce), POLG (Hsa)

Further genes annotated to more specific terms (8):
C47E12.2, dna-2, F25B4.7, hmg-5, rnh-1.0, rnr-1, rnr-2, top-3A
